Compound: PD228023
Species: Homo sapiens
Database: Probes & Drugs

Targets (5):
- GAA (alpha glucosidase): biochemical pActivity 5.45
- FTL (ferritin light chain): biochemical pActivity 4.5
- TAAR1 (trace amine associated receptor 1): cellular pActivity 5.46
- KDM4E (lysine demethylase 4E): biochemical pActivity 4.5
- POLB (DNA polymerase beta): biochemical pActivity 4.05
